regulation of skeletal muscle acetylcholine-gated channel clustering
Canis lupus familiaris, Gene Ontology annotations

Any process that modulates the frequency, rate or extent of skeletal muscle acetylcholine-gated channel clustering.

Identifier: GO:1904393
Synonyms: regulation of skeletal muscle AChR clustering; regulation of skeletal muscle nicotinic acetylcholine receptor clustering
Parent terms: is a regulation of receptor clustering
Regulates: regulates skeletal muscle acetylcholine-gated channel clustering
Child terms with annotated genes: negative regulation of skeletal muscle acetylcholine-gated channel clustering (1); positive regulation of skeletal muscle acetylcholine-gated channel clustering (4)
Aspect: biological process
Evidence codes: IEA electronic annotation

Genes annotated directly (1):
- FZD9 (frizzled class receptor 9): involved in, IEA

Further genes annotated to more specific terms (4):
- MUSK (muscle associated receptor tyrosine kinase)
- LAMA1 (laminin subunit alpha 1)
- LRP4 (LDL receptor related protein 4)
- DAG1 (dystroglycan 1)
